respiratory burst after phagocytosis
Rattus norvegicus, Gene Ontology annotations

A phase of elevated metabolic activity, during which oxygen consumption increases, that occurs in neutrophils, monocytes, and macrophages shortly after phagocytosing material. An enhanced uptake of oxygen leads to the production, by an NADH dependent system, of hydrogen peroxide (H2O2), superoxide anions and hydroxyl radicals, which play a part in microbiocidal activity.

Identifier: GO:0045728
Synonyms: metabolic burst after phagocytosis; oxidative burst after phagocytosis
Parent terms: is a respiratory burst involved in defense response
Aspect: biological process
Evidence codes: ISO sequence orthology; ISS sequence or structural similarity

Genes annotated directly (3):
- Cybc1 (cytochrome b-245 chaperone 1): involved in, ISS; ISO
- Selenok (selenoprotein K): acts upstream of or within, ISO
- Trem2 (triggering receptor expressed on myeloid cells 2): involved in, ISO
